Organism: Homo sapiens
Source: Harmonizome dataset DisGeNET Gene-Disease Associations
Set type: disease
Association: gene-disease associations curated from genetic association studies
Measurement: genetic association by data aggregation from genome-wide association and other genetic association studies

Genes (19):
LPA SLC25A24 CPB2 COX8A F2 HRG SERPINE1 IL31RA F5 MTHFR F8 FGB ANAPC1 SERPINB2 G6PD PROS1 ITGB3 SCN5A ACE

Set: Prothrombin G20210A Mutation
Link: https://www.disgenet.org/browser/0/1/0/C2584409
